microRNA set: AAUCUCA
Species: Rattus norvegicus
Database: miEAA, miRBase Seed family mature

microRNAs (1):
rno-miR-216a-5p
